95T1000
Homo sapiens, Enrichr library DepMap CRISPR GeneDependency CellLines 2023

Set type: genes whose CRISPR knockout reduces the fitness of a cancer cell line
Resource: https://depmap.org/

Genes (367):
ABRAXAS1, ACSL4, ACVR1B, ADAM11, AGAP9, AHNAK, AMY2A, ANAPC13, APH1A, ARHGAP11A, ARHGAP27, ARHGAP9, ARID1A, ARID4B, ARL1, ARL4D, ARMC5, ARPC2, ARTN, ASPM, ATF7, ATP5MC2, ATXN10, ATXN2L, AVEN,
B3GAT3, BAP1, BARD1, BCAR3, BCL2L2, BET1, BICC1, BMPR1A, BRAP, BRAT1, BRD2, C18ORF21, C1D, C3orf38, C9orf78, CACNB3, CACYBP, CAPS, CARD10, CBLL1, CBR3, CCDC12, CCDC3, CCNB1IP1, CD2BP2,
CDC25B, CDC42EP2, CDIN1, CDK2AP2, CDK5RAP3, CENPX, CHTF18, CHTF8, CIRSR, CITED4, CLCC1, CMC1, CMIP, CNOT11, CNOT9, COG2, COIL, COXFA4, CPM, CRADD, CRK, CS, CSK, CUL2, CWC25,
CYB561, CYP27B1, DAZAP1, DCTN1, DDN, DNAJB6, DOCK5, DSCC1, EEF1AKMT3, EEFSEC, EGLN1, EGR2, EHMT2, EIF5B, ELMO2, ELOF1, EPOP, ESRRA, ETAA1, EXOC7, EXOC8, EXT1, EXTL3, FAAP24, FAF2,
FAM107B, FAM185A, FAM25A, FAM50A, FANCM, FAR2, FBLIM1, FERMT2, FERMT3, FGFR1, FGFR1OP2, FOSL1, FOXK1, FOXM1, FRS2, GATAD1, GATAD2A, GGN, GGNBP2, GLS2, GMEB1, GMNN, GNA13, GNB1, GOLGA8N,
GOLGA8R, GPR137, GSDMD, H1-4, H2AC7, H2BC3, H3C11, HAP1, HEATR6, HECTD1, HEMK2, HID1, HNRNPR, HOXC9, IER3, ILK, INHBE, ITGAV, ITGB5, IWS1, JTB, JUN, KAT7, KATNB1, KDM2B,
KDM5C, KIAA1143, KIF14, KIF2C, KIFBP, KLF16, KLHL42, KPNA2, KRTAP10-1, KRTAP10-9, KRTAP5-1, LAMTOR4, LENG1, LGALS9B, LIN37, LLPH, LPAR1, LRRC37A2, LSM12, LSM14A, MAF1, MANF, MAP1LC3B, MAP3K11, MARCHF9,
MBTD1, MBTPS2, MCMBP, MDM2, MED7, MEMO1, MEN1, METTL1, MIOS, MIX23, MKRN1, MLLT10, MPHOSPH6, MPP3, MRPS26, MT1F, MT1G, MT1HL1, MT2A, MUS81, MYL6B, NACA2, NAF1, NASP, NCKAP1,
NCOA4, NDE1, NDUFA13, NDUFA9, NDUFV1, NFE2L3, NFKBIE, NFRKB, NIPBL, NONO, NT5C3B, NUP35, ODAD2, ODR4, OOEP, OR10A4, OR4K1, OR51I2, OR6C3, OR6C6, OR7G2, PAK2, PAK4, PAN2, PDCD5,
PDCL, PDS5A, PHF12, PHF23, PI4KB, PIK3CD, PIK3R4, PIM1, PITPNM2, PKN2, PNISR, PNKP, POC1A, POLE3, POLE4, POLR1G, POTEH, PPP1CC, PPTC7, PRCC, PRDM10, PRRC2A, PSMG1, PSTK, PTK2,
PTOV1, PTPN1, PTPN20, PXN, PYM1, RAB15, RAB6A, RAB7A, RAD51B, RANBP1, RANBP3, RASA4, RCN1, RELA, RFFL, RGPD4, RHOA, RHPN1, RIC8A, RICTOR, RIPK3, RND1, RSAD1, RTTN, SAMD4A,
SAMD4B, SBNO2, SCNM1, SEPHS2, SEPSECS, SETD5, SFT2D3, SFTA2, SGPP1, SINHCAF, SLC25A28, SLC25A5, SLC35B2, SLC4A8, SLX4, SMARCA4, SNAP29, SOCS3, SP2, SPAG5, SPNS1, SRRM2, SRSF4, STARD7, STOML2,
STOX1, STRN3, SUV39H2, SVBP, SYNCRIP, TAF1D, TAF3, TAF4, TAF9, TAMALIN, TBX2, TCERG1, TEAD1, TEDC1, TEDC2, TFG, THOC6, TLN1, TMEM167A, TMEM41B, TMT1A, TPRKB, TRAPPC2L, TRIM40, TRIR,
TROAP, TSC22D2, TSEN34, TUBA4A, TUBB4B, TUBD1, TUBE1, TXNRD1, UBA5, UBA6, UBB, UBE2J2, UBE2S, UBE2V1, UFC1, UFL1, UFM1, UTP14A, VCL, VCPIP1, VEZT, VPS16, VPS29, VPS52, VPS53,
VPS54, WBP1L, WDR73, WWTR1, XRCC1, XRCC2, YAP1, YTHDF2, ZBTB7A, ZC3H3, ZFP36L2, ZMYND8, ZNF273, ZNF468, ZNF622, ZNF689, ZNRD2
